Disease: isolated congenital breast hypoplasia/aplasia
Species: Homo sapiens
Database: GenCC gene-disease validity submissions
Identifier: MONDO:0015855

Genes (1):
- PTPRF (protein tyrosine phosphatase receptor type F): supportive (autosomal recessive, Orphanet) PMID:24781087
